GO term: threonine-type endopeptidase activity
Species: Rattus norvegicus
Database: Gene Ontology annotations
Description: Catalysis of the hydrolysis of internal peptide bonds in a polypeptide chain by a mechanism in which the hydroxyl group of a threonine residue at the active center acts as a nucleophile.
Identifier: GO:0004298
Synonyms: threonine endopeptidase activity
Parent terms: is a endopeptidase activity; is a threonine-type peptidase activity
Aspect: molecular function
Evidence codes: IBA biological aspect of ancestor; IEA electronic annotation; ISO sequence orthology; NAS non-traceable author statement

Genes annotated directly (1):
- Prss50 (serine protease 50): enables, IBA; IEA; ISO

Genes annotated directly: enables, IEA (5):
Psmb10, Psmb11, Psmb6l1, Psmb8, Psmb9

Genes annotated directly: enables, IEA; ISO (4):
Tasp1 Psmb6 Psmb5 Psmb7

Complexes and other annotated entities (1):
- 30S proteasome complex: enables, NAS PMID:37228199
